ZNF84 (zinc finger protein 84)
Homo sapiens, GTRD 20.06

Method: at least one ChIP-seq meta-cluster of the factor in the promoter, -1000 to +100 bp from the transcription start site

Bound genes (2524):
DENND2B AL118558.3 ENSG00000267179 ENSG00000271991 EWSR1 RIOK1 TACC2 RAP2B GOT1-DT TRMT61A AC127002.2 FERMT2 MEMO1 B9D1 MCFD2 ERCC6 ETF1 ENSG00000217862 AC079949.2 SLC25A5 PPM1L CCDC59 PIPOX CKS1B WDR5B-DT
ERG28 RABL3 SEC61B DCTPP1 TAF6L GPR146 MAP3K13 DRC10 ASL TTC8 HECTD2 ENSG00000279601 RSBN1L LACTB DHRS7B SLC16A1 GCHFR ENSG00000231840 BCL6 AC124067.4 SETDB1 AC135048.3 NEDD9 MADD GDF5
RPL15 PPP1R2 C2orf42 CREB3 SPATA7 MAPK7 KLHDC10 FURIN EIF1 KCTD21 EOLA1 TP53BP1 PCBP2 RAG1 USP36 PLEKHF2 MRPL35 ENSG00000229582 POU6F1 C6orf62 ZNF276 FAM228B HINT3 ANKRD13A TTLL7
RITA1 ATXN7L3 GHDC ENSG00000255508 KCTD10 XPNPEP3 CEMIP2 OGA NELFA SSBP1 ICAM5 MEF2D RPRD2 OSGIN1 TOB1 CFAP119 GOLGA3 CCNT2 MCRIP2 NUF2 MLKL SP1 GGA1 EMC2 CDON
FNTB PRSS22 BROX METTL25 YY1AP1 UBE2I ZNF839 ZNF182 SCYL3 F12 SRSF5 SETD1A RPS7 KYAT3 AC013565.3 PBRM1 DENND4A RARG VPS18 CASP2 CEP63 ENSG00000281311 AFF1 LRRC14 MIR1289-1
SAMM50 ADCY7 PHKB NAA50 RAP1B PDE7A XPOTP1 TMEM147-AS1 RNPEP CCDC92B PRR15L CPEB4 IFT70A ZNF226 DEPDC1B GTF2H3 VMA22 BRCA2 PPP1R18 PAXBP1 RNF6 CETN3 ZNF557 FMC1-LUC7L2 ZDHHC21
ENSG00000246560 ANKRD13C-DT SIAE AC073508.3 FMN1 ENSG00000227959 AQR NUDT17 TNFAIP1 PCBP1-AS1 CROCCP2 TMEM167B MRPL20 TBCEL GINS1 ENSG00000229947 GART OPA1 EXOC7 ALG3 ENSG00000261242 SDR39U1 LNPEP ENSG00000272677 HEXB
AIMP1 RNF31 CLPTM1 CEP152 ENSG00000278963 SERBP1 DHX8 MTFR2 STAG3L5P ATF7IP ATM ARL6IP1 COG8 MSANTD2-AS1 METTL15 GORAB ETFBKMT EIF2B1 PPP2R1A ENSG00000268061 BET1L PPIP5K2 AC092142.2 R3HDML-AS1 TCP1
PTEN PPP1R14B XRCC6 ADK ZBTB41 PCSK5 ARHGAP32 AC007383.3 SGK1 ADIPOR2 TMEM259 ENSG00000240063 PEX5 PGLS-DT ENSG00000259349 PRKG1-AS1 PACRGL ABCA17P FEM1B RFC5 LOC105369167 TNPO3 PTCD1 ENSG00000279753 CNPY2
ZDHHC6 THOC6 HYAL2 RAB5A ABCA7 AKIRIN2 SMG7 FEM1A DDX49 GFI1 BRAT1 KYAT1 SHB ZNF695 WDR4 MIR6089 HNRNPF AMN1-AS1 TEP1 WBP1 PCNP NOL6 HMBOX1 SMIM7 AC005342.1
CFAP53 WDR74 PRH1-PRR4 TAF8 ARPC4 WSCD1 NOP2 RPRD1B TOLLIP SOX2-OT PTCD3 RNASEK-C17orf49 LOC100506235 NICN1 PHLDB1 LYRM1 ATG101 MIR4757 VMP1 AP000640.1 MYO10 UBIAD1 SHROOM3 EXTL2 SKP1
WDR6 NEK8 FRAT1 H2AC21 TMEM256 TANK MED27 EIF1AD TOMM22 DHX36 NUDT5 DIDO1 RPF1 NBPF12 TRIM26 CNNM2 LOC101929566 AC118553.1 FRK CHRM1-AS1 SOS1 ITPRIP PLEKHH3 MRNIP-DT TAFA2
TTC23 COG4 SRRM2 ENSG00000139323 KDM3A PIERCE2 PRMT5 ANKS1A ENSG00000254692 TMEM30A-DT COPS5 COPS4 CENPW RIN1 IFT52 RPP14 ZWILCH MYO15B VIRMA NAV1 NECTIN3 STK33 RNF213-AS1 PPM1B TM4SF1-AS1
MAP3K5 SMC1A TMEM37 RAD9B SLC67A1 DCAF13 DCP1B RHBDD3 RALB CHMP4A LINC00471 ZBTB37 DNAJB11 BRD8 RPL21 C9orf85 DRC3 PGLS MAP7D1 MROH8 FAM117A AC073263.2 STX5-DT MIEF2 CDK6
GPS2 WDR5 KMT2A SPSB3 TRIM69 ENSG00000267737 DPP9 HSPA1B KIF15 TIA1 EDRF1-DT EIF4G3 SOX9 RRM2B ZNF572 GID8 WDR37 C11orf24 DGAT2-DT GCA PARN RANBP2 ZSWIM4 BAG6 TATDN3
STAT6 LAPTM4A HSPA13 AC020659.2 PIK3R4 SERTAD2 SWSAP1 MRPL30 STX18 SUGT1P3 TC2N STX3 CSNK2A1 TMEM53 WEE2-AS1 ENSG00000235013 ATF7-NPFF FAN1 RRAGA KAT5 FOXP2 ENSG00000260219 ACOX1 ZNF195 U47924.1
NME7 CNOT10 ENSG00000231802 SLC5A2 ENSG00000283549 CEP41 CSHL1 AL353708.3 BANF1 PPP1R13L OARD1 CACTIN ENSG00000279901 SUGCT SGTA PXN-AS1 GORASP1 NACA ENSG00000231160 GORAB-AS1 TNNT2 C14orf119 AL137856.1 ENSG00000264538 EGOT
RASSF6 RNA5SP18 TMTC2 KAZN TMED7 DGKH TRAK1 PKN2 CEP250 RTEL1-TNFRSF6B DCTN5 ZNF501 ENSG00000260342 SPRING1 GSTZ1 ZNF181 PNPLA6 RAB11B MXI1 CTNNBIP1 PCAT7 CATSPERD TP53 ENSG00000244265 HSD17B4
TOB1-AS1 ABCF3 ZBTB25 PSIP1 NDUFB3 G6PD SUPT16H CDKN2AIP ATP5MG OSCAR MIR191 ARL15 RPS8 SNORD1C NR3C2 KAT7 ENSG00000257839 EML2-AS1 RPL22 MAN2B1 RMDN1 ENSG00000223734 GOLIM4 BCL2L2 HIGD1A
POP5 BCL2L14 TM4SF1 AHSA2P ALDOA RDH10 METTL2B PSPC1 RAB30-DT ENO1 IDH3B CNKSR1 ZBTB4 PLAAT3 AC117394.2 TRIM35 RFXANK SIRAL1 ENSG00000244649 DMXL1 TMEM63A MTA2 PSMD13 JAK2 EHD1
TSPAN13 GOT1 CFAP97 DYNC1LI1 TYK2 ENSG00000273433 FOSL2 CASP7 TTC7A EPDR1 UEVLD RGMB C15orf40 BRI3 TTI1 MSANTD2 LINC02889 ITSN1 TBC1D12 PAN2 ENSG00000186854 POC1A IQCH GLO1 PROSER1
RPL4 RPS27L ZNF266 AC003102.1 AC015802.4 ACCS TYW1 ENSG00000263020 SCIN DGCR8 ARPC4-TTLL3 PRPF40B RAET1L MRM2 DPY30 DIAPH2 CENPE AC114812.2 COQ5 G3BP1 ENSG00000232298 MELTF CHD2 DUSP19 SAMHD1
AC017104.3 CYBRD1 GNB1L ENTR1 IMMP2L CASP8 GTF2IRD1 TSLIG2 ENSG00000237945 PPP4R3B TRIAP1 DNAI7 PKNOX1 MET UGDH-AS1 GOLGB1 TRMT1 UBE3B MAZ UPF1 TMEM209 CDC42SE1 INTS12 PSMA2 CA13
EHBP1 FUS SLC35A3 HIBADH AC091271.1 PHLDA1 IDH1-AS1 BMP4 APTR MIS18BP1 ENSG00000245750 PARK7 KLC4 UBE2D3 PRMT5-DT FUCA2 RHOC KIAA0319L AVL9 HNRNPK LARP7 CYFIP1 HAPSTR1 SCAMP1 CRYZL1
BMS1P4-AGAP5 CITED2 PARP14 ITM2B ZFYVE26 NEIL1 TMEM94 TUBG2 TRAF6 FAM135A NARS2 AFAP1L2 FIS1 SRP72 GSTCD COQ10B DGUOK-AS1 CLHC1 BRD2 CCNL2 QARS1 PEX12 ENSG00000275294 SIPA1L1 ENSG00000144785
UQCC2 MKKS LRRFIP2 CRAT AP3B1 ZNF436-AS1 ENSG00000244573 TOM1L2 POLR1G TRIM41 C2orf69 XYLT2 CCNH IL23A AC010327.5 MANF CCDC191 OSGEPL1 RNF186 ENSG00000236677 BTRC ENSG00000235354 SHISA5 PRR3 GULP1
USP39 PWWP2A LETMD1 PDXDC1 KIFBP STX18-AS1 GTF2B CBY1 LIN37 TRADD TPP2 AL121761.1 POLR1B RPN2 ZNF423 ENSG00000272663 ENSG00000280046 AC096920.1 ACTR3 TMED7-TICAM2 TXNRD1 SPAG5 RBPJ DDIT4-AS1 RAB11B-AS1
KIN IRAG1-AS1 DAB2IP ENSG00000215483 RPUSD3 ENSG00000178636 PIK3C3 NR2C2AP SLTM GALE MTAP SQSTM1 ARNT2 MTMR14 UQCC6 SNHG33 ENSG00000233483 CCDC38 NABP2 ZFP36L1 TNPO2 AC069213.1 CAGE1 ITGB1 ATP5F1C
PQBP1 STK35 AC093503.1 GEMIN6 SMARCD2 MEF2C-AS1 COPA ZC3H7A PRR4 NFU1 SLC25A35 TENT5A DCUN1D3 SEC22C RAD51-AS1 RNU6-2 KITLG SYT8 SGPP2 ENSG00000228265 WDR11 MIR3189 RFX2 RNU4ATAC POMT2
ADRM1 SMIM26 HM13 DIAPH1 UBE2B ZNF700 ZNF860 AC019131.1 IL5 CCDC97 AL139035.1 RRP9 FBXO5 ZNF770 ZMAT5 AL451085.1 DPM1 FBXL19 BCAS3 AC135178.4 IAH1 AC110769.2 TRMT1L TOMM40 QTRT2
USP18 ENSG00000231881 STAG3L3 ENSG00000244619 DGLUCY OXR1 FTL IKBKE HEXA FITM2 PTDSS1 LRP6 AAGAB CKS2 PPM1F HDAC2 SLC25A53 EID2 WWP1 EOLA1-DT HADHB DNAAF8 L3MBTL4 PTPA AD000671.3
ARID1B CDC50A KIAA1143 BLZF1 STK40 ZSCAN26 KLHL7 RBM7 VPS53 FOXO4 ENSG00000262879 RBM4 LDAF1 HDLBP ARHGEF1 FKBP7 TOE1 PPP6R1 MAPK6 AGPS CHMP3 AGPAT3 DKK1 SIRT4 IFT20
TNFRSF1A MKNK1 RBMS2 TJP3 CSNK1G2 TDP2 ZC3H13 GPR19 HSPA9 MAN2A2 ARID4B SEC23B RAD9A DTD1 ENSG00000224897 SPRY4 SF3B6 USP37 MRPS23 HNRNPUL2-BSCL2 RIC8B MRPL43 ZFYVE27 SLC26A2 TMEM14B
CEP95 ZNF44 NACC1 GLT8D1 RPH3AL WDR59 TCTA DNM3 ENSG00000236269 MAST4 DZIP1L TRAPPC8 NKIRAS1 CASKIN2 CNDP2 HEMK1 ESD AMZ2P1 MTF2 OCIAD1 SLC28A2-AS1 LINC02944 FRMD6-AS1 BAZ1B AC008738.3
MRPL46 ST13 OSBPL9 ZNRD2 POR ATP2B4 ENSG00000245281 ENSG00000272277 AL080276.2 USP15 VTI1A CDCA7L LINC01126 SYNCRIP ZC3H15 LOC124904795 SH3RF2 SLC35D3 ARL13B KMT5A SNHG3 ZNF8-ERVK3-1 CSE1L-DT NLGN2 HSD17B12
ENSG00000231711 CCND2 TMEM219 AC009961.1 ENSG00000262294 SPA17 GDF15 KLHL27 CMC2 ZNF516 PGK1 TBL3 LSM5 RAP2A DGUOK ENSG00000283299 AP000431.2 COTL1 COA6 NIFK MT1E ZFAND1 HBP1 ARID2 DNAJC5
AP3S1 FAM110A UBB DDX3X SIPA1L3 CSNK2B DDX23 TBX3 PPT2-EGFL8 FRS2 WBP2 CHD8 FZD4-DT CYRIB SWT1 DCTN6 AC025162.2 NCSTN BRSK1 MPND EDRF1 PPP4R3B-DT FAM227B TRIM25 RAD50
TMEM147 BZW1 RANBP1 KAT2A ZNF684 NCOA2 PRMT1 ZBTB3 SLC39A6 RFWD3 CCDC142 AC087388.1 TSN IFT80 ENSG00000273291 AC139149.1 STXBP5-AS1 CEP120 ETFRF1 NIP7 DCTN6-DT ACO2 MRPL48 SLC60A1 NDUFS3
FANCG AC022509.4 PKP3 ARHGEF37 ELMO2 NGDN ENSG00000174840 ZNF365 TMEM138 CYCS MIR4999 NR1D1 ATG14 CIAO2A ODF2L ABITRAM SNORD118 TUT1 MIR6759 PGM2L1 PYM1 RNA5SP21 CYP2R1 ENSG00000253582 EIF2B2
TARBP2 U2AF2 RBM8A ZNF585B SEC61A1 ENSG00000262481 PLGRKT UGDH TAF11 CENPL NDUFV3 ECE2 ATG12 SNORA50C ENSG00000280161 AC078929.1 HPS5 HACL2 MCTP2 ITFG1 NRAV PLCH1 DDX54 ENSG00000261553 RN7SKP114
ALOXE3 PIK3C2B FAM161A SNORA21 RSL1D1 LIN7C DNAJC28 APPBP2 ARV1 FAM117B CYB561A3 RPUSD4 RRAGB LIPE CCT4 PTGES3L RSRC1 TERC ENSG00000280426 VAC14 ENSG00000130703 TMEM260 MIR5700 DUSP6 RPL32P3
NDRG2 MTPN CEP128 ELAC2 HOXC-AS2 AC009097.4 ENSG00000196605 MLLT3 ACTR3C CNNM4 TIMM22 LARP1 NUP35 NAT10 GPANK1 KBTBD4 MPLKIP LCMT1-AS1 NUP58 ZNF337-AS1 ZNF428 RPL7P30 MRPS7 MAOA VPS72
HCFC1R1 MCRS1 CCDC15 CCDC174 MBTD1 EXD1 MPDU1-AS1 ENSG00000283189 TSEN54 SIX5 STUB1 WTAP HOXA10 RMI1 AL133551.1 RAD51 DYNC2I1 RIMOC1 ZNF19 TARDBP SLIRP-OT1 SNHG17 RASAL2 NFXL1 VIM
BORCS8 PAFAH1B3 RPL28 NSD3 ZNF174 ZBTB35 AKT1S1 ZNF502 MORN4 WDR73 RGS5 RNASEK CWC22 ELP2 ENSG00000251298 ENSG00000255663 CDC123 RPL35A ALG2 PRDM1 NOL4L ENSG00000223473 AC126696.1 ZNF219 SNRPB2
TPRA1 CCNY TRMT2A CASP9 ENSG00000248668 ENSG00000272994 TUT7 LZTS3 MTMR9 TRA2A ITFG2 HACD1 ENSG00000263307 CDK19 AP001267.2 CCDC9 RUFY2 NDUFAF3 EMP1 GAS2L1 KRT15 SEC31A SMC3 ADSS1 AL034428.1
MORN2 TBC1D15 GNB2 RSBN1 TAMM41 CDIN1 EIF2A DHX57 ENSG00000232098 HDGF SNX2 ESAM TMEM63C B3GALNT2 TSLIG3B OPTN LEPROT MBLAC2 ZDHHC4 ENSG00000273249 RMP24 TRRAP DRC9 TTC14-DT STAP2
ENSG00000229666 HNRNPL COPZ1 CFAP418 ENSG00000230658 LINC02321 PMVK ENSG00000168852 FAM133B NMNAT1 FBXW7 MAGIX ALKBH7 CLEC4OP AC020910.5 SMTN DSN1 CENATAC PTGES3L-AARSD1 LOC100288637 ASAH1 ENSG00000277602 NKTR ENSG00000228293 SREK1IP1
PNISR AGPAT4 CFAP96 SAXO2 MARCHF7 ZBTB7B EIF3M RHOA DLAT ENSG00000230337 UXT SLC35A4 KLRG1 UBAP2L DPP8 MIA2-AS1 HOXA3 SLC7A8 SELENOW WDR53 ITGB1-DT RTKN2 ENSG00000264545 COX20 TAX1BP1-AS1
ACOT13 ESR2 M6PR NHLRC3 TMEM68 ARG2 AC099343.2 POC1B-GALNT4 TIMM17B ABHD14A KCTD1 ENSG00000273345 AL109811.4 CENPT MRRF PPRC1 ENSG00000260572 DHX38 LRRC41 LRFN4 GTPBP2 ENSG00000224043 MGRN1 RBIS ENSG00000258790
BRD10 HOXA10-HOXA9 AMBRA1 MRPL32 MPHOSPH10 PNPLA2 WRAP53 FER COLGALT1 AL645941.1 HADHA EPOR BICD2 SCP2 ARHGEF17 PBXIP1 ENSG00000259522 RAD54B RPL7L1P8 INTS13 HS3ST1 B4GALT3 LRP3 TMEM9B CNBP
C3orf38 AL356859.1 STAM-DT UBA1 PRR14L PITPNM1 ENSG00000064489 IP6K2 AC083880.1 GHITM SNORD13 ZNF383 DYNC1I2 CCNB3 MIR6853 KANSL1-AS1 APBB3 RWDD1 GOLPH3 LOC127814295 PPP1R8 GPR108 SOCS2 GLUD1P3 TLN1
USP8 MUTYH ENSG00000261420 PPP1R14B-AS1 ALDH7A1 ENSG00000224467 ENSG00000254860 TRIM33 UBXN2A SLC35C1 NCOR2 ENSG00000235497 EHHADH COA1 H3-3B TBK1 ENSG00000249494 HSP90AB1 MCOLN1 OSBPL1A PHF14 HSD17B11 PITPNM3 SLC22A4 ENSG00000256646
ZDHHC2 ENSG00000244879 WDSUB1 GFM1 DALRD3 PSMC2 CCDC51 ARL2BP SFT2D3 ENSG00000267282 NDUFAF5 GLS CAPZA1 ZBTB17 ANKRD17 MTRFR ISG20 TARS2 SIRT6 C11orf71 MDH2 NUDT1 CHCHD5 OTUD6B-AS1 GH1
ENSG00000234076 RNF141 NOL8 DUT CHMP2A ETV2 ASB7 MYL12B ANAPC1 CCDC148 TMEM41B CALU TSLIG1 ILF3-DT ERCC5 APH1B GTF3C2-AS2 SLMAP CAMK2N1 RBMXL1 UTP6 Z98752.4 CNOT9 USE1 LTAP1
RAB30 BBX STXBP5 GGPS1 RDH14 ENSG00000253603 MIR548AL PYGB RPAP1 NADK2 CPVL SNORD46 LINC01844 ZFAND3 C1RL CTDSP1 YIPF1 ZRANB2 PLCXD1 RPS19BP1 TDP1 LIN54 ENSG00000159239 MAT2A WDR54
INO80C PRKD2 TEX2 EED STAT3 TCF19 HDHD5 ATF7 RBM18 GGNBP2 GTF3C2 SAP130 AP2B1 TTC31 ZNF687 TPI1P2 ANKRD17-DT PGPEP1 AP1M2 ENSG00000251131 CHP1 ENSG00000261067 FOXP4 BCL2L15 MAML1
BAHD1 DCLRE1A GABPB1 PRORP TCF12 ANKS3 HSP90B1 TGIF1 DUSP14 TIAL1 ENSG00000280331 JAG1 CDC14A H4C4 OASL MRPS24 MOCS3 ATF2 SPCS1 SNORD54 CACYBP UFD1 METTL8 ENSG00000215067 ENSG00000212127
SON MAP3K11 GDF9 RNF40 BZW2 RPS20 MRPL3 OSBPL10 AL356441.1 NINJ2 NDUFB1 RPS12 DLD NSUN6 MORF4L2 CS HNRNPH1 ODR4 MTERF1 MNT GSK3B DENND5B-AS1 ENSG00000268790 ITGB3BP AC015795.1
ZC3HAV1 ENSG00000272617 TLCD1 AKIP1 TRAPPC3 ATG16L2 LLPH-DT PRPF8 ARNT2-DT DRG2 PRC1 ZNHIT6 DESI1 AC010976.1 IQGAP1 MEF2C FGFR1OP2 FAM229B ZNF609 NAA38 CXCR4 LSG1 HAUS4 EFCAB5 SF3B1
YWHAE TRIM59 COPE CPSF2 BNIP3L LRRC78P SFR1 WASF2 MCM6 BCL2L2-PABPN1 UBXN11 ATR CD164 ENSG00000248727 LINC01342 CPB2-AS1 ELOB ZNF324 SMC4 PRRT1 PRDM10 MARS1 TENT2 SERP1 RBCK1
LPP RAB18 ENSG00000233937 DCAF17 ARHGDIA RNVU1-22 EAF2 FAM32A AC009133.2 LONP1 SUCLG1 EFHB CPSF4 ILF3 UBC LINC03011 DDX5 CENPP CSNK2A2 GRHL3 CDCA7 ZNF12 CHD1 COMMD6 SLC12A6
NDUFB2-AS1 TPR NEK10 ABHD17B NIN GGCT PIGO AL158835.2 RPLP0 FXN RPL29 SHOC2 COASY RPL5 NUMA1 RPS13 HELLS WDR93 DNAJC1 LOC105373888 ASNSD1 DLST PSMD1 RGS9BP GAS5
AHCYL2 AKAP3 TP53BP2 CDC42EP4 RIBC1 EFCAB7 RPS15 DNAJC30 NFYA TRPT1 MYO9B SOCS2-AS1 JADE2 EIF3B FLYWCH1 GPRC5D-AS1 ENSG00000252850 LYRM7 COIL PYCR1 Y_RNA ENSG00000262587 MCEE BRK1 PRH1
SPECC1 NPAT GSTO2 POLR3A CD2BP2 ZSCAN5A-AS1 YARS1 ENSG00000228624 LSM14A COMTD1 SPNS1 KAZALD1 GNL1 ZNF33A PKIA CARD14 RAB11A SBNO1 RIC8A POLE3 TRIM59-IFT80 ISOC2 MIR425 HNRNPDL BAZ2A
RPL9 RIOK2 VPS35 AKR1A1 AC116025.2 AC021016.3 ULBP2 TLE4 SMARCE1 PIK3R3 DUSP4 TTC21B ENSG00000255517 MIR4512 AC015849.2 TOMM5 RMND1 RPL22L1 ENSG00000256966 MRAS MUS81 UTP18 AP000936.1 PHF5A EPCIP-AS1
NXN NGRN PHPT1 AC068025.1 SBNO2 STAG3L4 SLC25A19 CCDC112 ENSG00000247844 MIGA1 SNX1 PPP2R5B CWC27 AZI2 HOXB7 TSPAN12 KRT8 H4C13 ENSG00000280186 ZNF8-DT VDAC2 SCAMP3 RALY ATP6V1A FASTKD4
PSAP TRIP10 ENSG00000272162 H4C8 ZNF865 BET1 BCDIN3D TBC1D17 ZBP1 DPH2 CRTC2 LGR4-AS1 RAB21 BTG2-DT NUB1 NPM3 KHNYN LINC00574 SLC39A9 PEX39 DGAT2 HTD2 ATP6V1E2 BPNT1 DAP3
SNHG29 HNRNPUL1 TMEM184C ABHD2 CCPG1 SLC25A24 NEK11 ABAT CDIPTOSP KPNB1-DT USF3 PSME2 TIMM17A SLC25A5-AS1 MTND4LP26 ZNF76 VIM-AS1 ENSG00000242242 AL354919.2 COMMD1 NAA30 TINF2 DBP SOCS5 SEPTIN6
NPTN QRICH1 ENSG00000282682 MSI2 ERI2 S100PBP GAK USP42 BIN3 CNTRL RPL10A METTL26 APC CCND3 ASNS CDC37L1 KRABD1 MEIS1 EIF4H TXNIP SYVN1 MICAL3 RHEB PRSS16 MPIG6B
FRMD6 LINC01852 PKP4 MDH1B LOC105370532 AMOTL2 RTEL1 ENSG00000186301 ENSG00000272752 MIR762 RPS27A UTP3 ENSG00000273341 H4C5 MIA2 MRPS21 ITFG2-AS1 CGGBP1 CTNNA1 RPL7 ENSG00000275468 SNX11 INTS2 YTHDF3 PPP2R3C
ENSG00000239523 GPRASP3 AL359711.2 B4GALT7 AC079949.1 AMN1 PRMT2 NEU1 FBXO45 TAGLN2 SLC33A1 ENSG00000232065 UTRN UFSP1 AC008686.1 TSG101 TPRN ARL5B IKBKG ETV6 PIF1 STC2 ZNHIT3 TRBV8-1 PBX1
GINS3 ENDOV MRE11 SH2B3 LTBR ENSG00000258689 GDAP2 PUS10 PEMT PSMB6 ZNF622 DNMT1 C1orf174 GCDH RPA2 LINC00379 KDSR GDPD5 ZNF425 SIK3 ZCCHC17 RRP36 MFN1 UMAD1 SHC4
MSL2 PSAT1 IDI1 CPAP TAF6 SOX14 GRK6 WDR55 ANKMY2 ENO1-AS1 ENSG00000178596 DYNLL1 ENSG00000269859 MDP1 ENSG00000260233 POP4 TFAP2A NDUFAF2 SNORD104 USP35 ERH EIF4E ENSG00000182257 RHOB ASH1L
MRPL18 U2AF1L4 ASTE1 EFHC1 ENSG00000279491 UROS MAU2 LASP1 PLK3 ZNF212 PPT2 LOC101927687 MPV17 VIRMA-DT KLHL26 NFATC4 GCC2 MAP3K7 SAYSD1 FASTKD2 FANCI ANKRD24 TMED4 CDKN1B ERCC1
HNRNPD VEGFA ADM NDUFA1 GSAP USP53 RRP15 UBR4 NCF2 MIR22HG RPL32 RPS6KA1 PDIA4 FAT1 ENSG00000260729 SKOR1-AS1 ACTG1 CERK HAUS8 CDC34 ENSG00000228274 ASB16-AS1 PRCC TBCK HOXA7
CALM3 APMAP AMDHD1 PUM1 AL592166.1 MTARC2 FZD4 CBLN3 ZSCAN29 ID3 CCDC18 GTF3C5 NDUFS2 ANGEL2 LMF1 AIDA SARM1 DNAJA3 ACTR2 SLC41A3 PHRF1 XPO1 PRKCI H2AZ1 CRYBG1
ENSG00000120709 YARS2 ATP2C1 CAPNS1 MIR4638 KPTN CENPI TMED5 IRF6 ZNF280D PRDM10-DT PEX14 ENSG00000255121 UBTF LEMD3 NCDN GSK3B-DT CD99P1 MVP MYO19 MTERF3 SLC39A4 ENSG00000205622 RGL2 TXNL1
CAPZA2 RPL35 DMKN SUB1 AC103591.3 MYCL PRELID1 YBX3 VASP SOX9-AS1 CETN3-AS1 VPS41 TPCN1 DRAM2 WDR11-DT POLG-DT SDAD1P1 C19orf48P TRMT11 CEPT1 DUT-AS1 UCHL3 KCNIP2-AS1 ACTMAP TRIM31
KATNBL1 HEXA-AS1 NHLRC2 ZCWPW2 C19orf53 FDPS SECISBP2 LUC7L2 ARID1A RXRB TMEM184A TSGA10 GON4L MRPL2 EIPR1 IARS1 NDC1 PALLD TST HOXA13 ZNF8 PBX3 ZNF200 COL17A1 SPACA5
TMED9 FAM174B PIGB FBXO41 GPR199P RTF2 MLF2 SF3B3 GSPT1 AC005523.1 GMDS COX6A1 ID1 CDK6-AS1 ULK4 ANAPC5 DDX50 IDH1 MLST8 SIRT3 KCMF1 CNPY4 MTHFD2 LOC124900339 KIAA1191
KLHL8 TTI2 SYNGR4 ORC6 CLTC MMADHC ST7L POT1 GGA3 SRSF7 CSNK1A1 MIR3613 UIMC1 CTDSPL2 LIX1L-AS1 TMEM175 CAPG C11orf58 LUC7L3 NDUFA9 ZFAND3-DT SGF29 DNAAF3 KIF2A ENSG00000185168
BHLHE41 P4HB TTC17 NUCLEOLIN AC104506.1 PVT1 ENSG00000273106 AC018653.1 MRPL20-AS1 OSGEPL1-AS1 PEAK1 TWNK ENSG00000279306 FXR1 SNRPA SNRPC ZSCAN32 FKBP14 DCPH1 PNPLA8 CNOT4 PPIB NBEA ANKRD49 ENC1
TMEM248 MRPS27 TIGD2 ENSG00000259164 TBC1D22A SLX4IP CYTH1 PIBF1 DTWD1 SNRNP40 UQCR10 TTC9C CLSPN STRIP2 ENSG00000241990 IFIH1 NBDY TRA2B UGP2 PCNX3 EIF2S2 CTNNA1-AS1 CORO7 POLR1A GABARAP
TOR1AIP1 H2BC13 GPAT3 RBM47 RPL36 CDC45 DCP2 FBXL18 GOPC RNF11 UBAP2 CCDC137 DRG1 DPP3 USF1 TTC13 DIS3 CANT1 ENSG00000226856 FBXL8 PI4K2A SLC35B1 ECH1 AP3S2 ZNF668
AUP1 PDIA6 ENSG00000276302 SPATA24 ENSG00000204860 MIA3 SKIL KPNA6 PSMD3 PSMA5 CENPN RNFT1 ADAP1 NUP85 KIF20A PARP3 MIR3193 LINC01562 HGSNAT TMEM41A ARMH1 MIR933 FAM227A ENSG00000275559 SNHG16
ENSG00000275674 UQCRC2 DHRS4-AS1 AP2S1 KANSL1 TMEM237 Telomerase-vert SEMA4B TET2 SLC35B3 ENSG00000278020 DOHH CBR4 SOX6 CYB5D1 DCAF12 DARS2 FRMD5 GNL3 DCAF15 MECOM BBIP1 AL161756.1 TMPOP2 AL162311.3
LINC02983 OXSR1 RGS9 BMF MAP2K3 RCC1 ZSCAN5A CNTLN UQCRQ SGO2 ARHGEF26-AS1 TATDN1 TAF1D ENSG00000233797 PPM1D CDR2-DT NANP SLC38A10 LINS1 ENSG00000267140 AC016405.2 HSD11B1L TFG CDIPT NR6A1
INTS9 ZBTB1 UBN2 PMPCA ANXA2R DUS4L ENSG00000280734 C4orf33 FENDRR DDA1 MPDU1 PFDN4 FOXP4-AS1 PTCH1 MLH1 SATB1 MTIF2 Z98884.1 RARRES1 NKX3-2 SREBF2 SH2D6 ENSG00000188223 BMS1P4 OTUD6B
PPP2R5E PTMA SETD4 TTC41P UQCRH TTC32 HNRNPA1 TTC14 ENSG00000273015 TMPO ARL6IP6 AC134349.1 ENSG00000246263 SSBP2 LOC105369885 CRIPT RPL3 RMND5A WDR89 BIN1 CDV3 C5orf52 ZSCAN16-AS1 NSL1 CHMP4C
POU2F1 UFSP2 P3H1 ATP5PO CTR9 SRCAP TMEM167B-DT TXNL4B PMS2P4 EFNA1 TMUB2 IPO4 NME2 MGAT1 CDC25B EPG5 APOLD1 LOC124900291 UBE2Z FOCAD-AS1 ENSG00000257303 AGA ENSG00000235944 GTF2H1 SLC25A45
EMC1-AS1 HTRA2 AC096649.1 SNORD43 VPS29 SETD9 PIGBOS1 PNN DCLRE1C SULT1C2 ARHGAP11B-DT MRPS11 ENSG00000272192 PRKAR1A DNAAF11 MPHOSPH9 ALDH4A1 CENPF BUD23 ENSG00000231154 EEFSEC RNU6-8 AC242426.3 POLR3G NUBP2
HACD2 PTP4A2 RNF187 SNX8 ENSG00000277108 FBXO33 SMPDL3A AC073389.1 AC023509.3 STK17B TMED2 RGSL1 ATF4 AAAS MITD1 RNASEH2A ENSG00000275645 LDAH ARHGAP26 LEPR CUL2 SURF6 SCLT1 CCND1 AC020765.2
PPIC RHOQ MYL11 PER1 HERPUD2 STK11IP TSSC4 ATP10B C21orf91 PEX11A DGKA ENSG00000259595 UBXN1 EPM2AIP1 BCL9L GALNT7 ENSG00000258325 GLI1 TLR3 PTPDC1 LINC00941 DNAJC19 AC005005.3 TXLNGY PDPK1
SOD2 GNA12 PLAG1 GMPR2 ERCC8 BCCIP ENSG00000276609 LRRC23 HNRNPUL2 SNAPC5 KDM2A CORO2A RNASEH2C FBXW11 ZBTB43 RALBP1 SRI ENSG00000198948 AP001267.1 C1RL-AS1 ERVK3-1 AC242426.2 ESF1 TBCCD1 MEIG1
RNPEPL1 RNU4-2 LRPPRC ZGRF1 WDR43 ZAR1L APBB2 SKA3 ATG3 LZIC ENSG00000270269 RBBP4 DOK1 AC114730.1 ENSG00000272801 PTS IQCB1 LTB4R2 LRRC8A MIR4783 SS18 LINC01132 VRK2 ZNF48 RAB27A
ACKR2 PHF12 HNF4A TMEM62 MICOS10 ABHD14A-ACY1 SHC1 ENSG00000283563 DAZAP2 ENSG00000267278 FKBP2 IMP4 ENSG00000243766 ASCC1 TMEM143 MATN1-AS1 TIGD6 VSNL1 AC078846.1 EIF4A2 SAP18 ENSG00000280607 CASZ1 ANAPC13 HMGA2
AP005329.3 SAMD13 CD320 NME1 LENG8 PIGF ATP8A1 ZNF398 TECPR1 ATF1 TCP11L2 BIRC2 YAP1 NOCT ARMC7 RPS23 SLC12A9 FBXL6 GFOD2 ENSG00000213904 SLC3A2 HIRIP3 CCHCR1 PALB2 AC006483.2
RTL10 CFAP221 H2AC25 ENSG00000260519 ZRANB2-DT MRPL19 NBPF11 ZCCHC8 PPFIBP1 FIGNL1 MYL12A CCDC25 ABCB8 SECISBP2L PSMC3 RAB24 RNFT2 RPA3 PGD CHEK1 POLG HIVEP3 AKAP9 ZNF384 SMG8
PRPF40A PSENEN TRIT1 MIR4665 C2orf68 IL17RC TAF15 GPRC5C LLPH TPBG CLASP1 PRKG2-AS1 NDUFB9 FXYD3 FGF9 ULK3 LRBA UBP1 H2AC13 CENPU RALA LOC107984643 PRKAB2 PLEKHA8 ANKRD27
SAMD10 LOC100652758 TPX2 SMG7-AS1 PITRM1 LENG8-AS1 COPG1 TADA3 CIPC NR1H2 RNF44 KANSL3 TAF13 SACK1B SNORD101 SUGP1 HMGN1 KPNB1 PJA2 RPL23 FAM91A1 SNRPA1-DT ENSG00000282996 HSF2 FUZ
CDKL3 PLSCR4 ENSG00000270136 ADAM15 MRPS33 DNAJB4 CBR3-AS1 AL590787.1 RNFT1-DT NUDT22 TOX4 TMEM35B ENSG00000253552 CFAP69 RPL13P5 RAB10 ADAR MTRF1L STMN3 MICOS13 RBM34 AC093904.1 PITX2 AHCYL1
